inferior myocardial infarction
Homo sapiens, Harmonizome dataset DISEASES Text-mining Gene-Disease Association Evidence Scores

Set type: disease
Association: gene-disease associations from automated text-mining of biomedical literature
Measurement: association by text-mining

Genes (33):
- PIK3C2A (phosphatidylinositol-4-phosphate 3-kinase catalytic subunit type 2 alpha)
- C18orf54 (chromosome 18 open reading frame 54)
- PLAT (plasminogen activator, tissue type)
- IGLV2-14 (immunoglobulin lambda variable 2-14)
- CA5B (carbonic anhydrase 5B)
- ELSPBP1 (epididymal sperm binding protein 1)
- EXTL1 (exostosin like glycosyltransferase 1)
- SULT4A1 (sulfotransferase family 4A member 1)
- ATP6V0A4 (ATPase H+ transporting V0 subunit a4)
- CDH4 (cadherin 4)
- ATP6V0A1 (ATPase H+ transporting V0 subunit a1)
- MLC1 (modulator of VRAC current 1)
- TCIRG1 (T cell immune regulator 1, ATPase H+ transporting V0 subunit a3)
- ATP6V0A2 (ATPase H+ transporting V0 subunit a2)
- GRB7 (growth factor receptor bound protein 7)
- ITGA2B (integrin subunit alpha 2b)
- TNNT2 (troponin T2, cardiac type)
- NPPA (natriuretic peptide A)
- LATS2 (large tumor suppressor kinase 2)
- PITX1 (paired like homeodomain 1)
- HTRA2 (HtrA serine peptidase 2)
- GOT1 (glutamic-oxaloacetic transaminase 1)
- GOT2 (glutamic-oxaloacetic transaminase 2)
- IGLV2-8 (immunoglobulin lambda variable 2-8)
- CPB1 (carboxypeptidase B1)
- PF4 (platelet factor 4)
- ETV3 (ETS variant transcription factor 3)
- LAX1 (lymphocyte transmembrane adaptor 1)
- MB (myoglobin)
- DBH (dopamine beta-hydroxylase)
- F5 (coagulation factor V)
- NPPB (natriuretic peptide B)
- PLG (plasminogen)
